Gene list: LRP10
Species: Homo sapiens
Database: Enrichr library BioPlex 2017
Set type: proteins that physically interact with the named protein or belong to its complex
Resource: http://bioplex.hms.harvard.edu/

Genes (23):
- SLC39A4 (solute carrier family 39 member 4)
- SLC39A5 (solute carrier family 39 member 5)
- IFNGR1 (interferon gamma receptor 1)
- ENTREP3 (endosomal transmembrane epsin interactor 3)
- TRDN (triadin)
- LRRIQ1 (leucine rich repeats and IQ motif containing 1)
- HEPACAM2 (HEPACAM family member 2)
- GGA1 (golgi associated, gamma adaptin ear containing, ARF binding protein 1)
- ADAM21 (ADAM metallopeptidase domain 21)
- TMEM231 (transmembrane protein 231)
- TNFRSF10A (TNF receptor superfamily member 10a)
- DLK2 (delta like non-canonical Notch ligand 2)
- MANSC1 (MANSC domain containing 1)
- TPCN2 (two pore segment channel 2)
- TGFBR2 (transforming growth factor beta receptor 2)
- MRAP2 (melanocortin 2 receptor accessory protein 2)
- RUSF1 (RUS family member 1)
- TMPRSS3 (transmembrane serine protease 3)
- CHRM3 (cholinergic receptor muscarinic 3)
- LITAF (lipopolysaccharide induced TNF factor)
- SLC20A1 (solute carrier family 20 member 1)
- SPINT2 (serine peptidase inhibitor, Kunitz type 2)
- ADGRG5 (adhesion G protein-coupled receptor G5)
